Organism: Candidozyma auris
Source: Gene Ontology annotations
Aspect: biological process
Evidence codes: IEA electronic annotation

Genes annotated directly (1):
- B9J08_002497: acts upstream of or within, IEA

GO term: negative regulation of mitotic spindle elongation
Any process that stops, prevents or reduces the frequency, rate or extent of mitotic spindle elongation.
Identifier: GO:1902845
Synonyms: down regulation of mitotic spindle elongation; down regulation of spindle elongation during mitosis; down-regulation of mitotic spindle elongation; down-regulation of spindle elongation during mitosis; downregulation of mitotic spindle elongation; downregulation of spindle elongation during mitosis
Parent terms: is a negative regulation of cell cycle process; is a regulation of mitotic spindle elongation
Regulates: negatively regulates mitotic spindle elongation
